cytokinetic process
Mus musculus, Gene Ontology annotations

A cellular process that is involved in cytokinesis (the division of the cytoplasm of a cell and its separation into two daughter cells).

Identifier: GO:0032506
Parent terms: is a cell cycle process; part of cytokinesis
Child terms with annotated genes: assembly of actomyosin apparatus involved in cytokinesis (9); cleavage furrow formation (8); cleavage furrow ingression (2); contractile ring contraction (1); mitotic cytokinetic process (30)
Aspect: biological process
Evidence codes: IBA biological aspect of ancestor; IEA electronic annotation; ISO sequence orthology; ISS sequence or structural similarity

Genes annotated directly (3):
- Myh9 (myosin, heavy polypeptide 9, non-muscle): involved in, ISS; IEA; ISO
- Anxa11 (annexin A11): involved in, ISS; IBA; IEA; ISO
- Spast (spastin): involved in, ISS; IEA; ISO

Further genes annotated to more specific terms (42):
- Alkbh4 (alkB homolog 4, lysine demethylase)
- Iqgap3 (IQ motif containing GTPase activating protein 3)
- Cep55 (centrosomal protein 55)
- Rhoa (ras homolog family member A)
- Vps4a (vacuolar protein sorting 4A)
- Rtkn (rhotekin)
- Arf1 (ARF GTPase 1)
- Chmp7 (charged multivesicular body protein 7)
- Ist1 (IST1 factor associated with ESCRT-III)
- Chmp6 (charged multivesicular body protein 6)
- Iqgap2 (IQ motif containing GTPase activating protein 2)
- Chmp1a (charged multivesicular body protein 1A)
- Luzp1 (leucine zipper protein 1)
- Chmp1b (charged multivesicular body protein 1B)
- Stx2 (syntaxin 2)
- Plk1 (polo like kinase 1)
- Chmp2b (charged multivesicular body protein 2B)
- Cntrob (centrobin, centrosomal BRCA2 interacting protein)
- Spart (spartin)
- Spire1 (spire type actin nucleation factor 1)
- Gulp1 (GULP, engulfment adaptor PTB domain containing 1)
- Kif20a (kinesin family member 20A)
- Snx9 (sorting nexin 9)
- Chmp4c (charged multivesicular body protein 4C)
- Chmp3 (charged multivesicular body protein 3)
- Pdcd6ip (programmed cell death 6 interacting protein)
- Mitd1 (MIT, microtubule interacting and transport, domain containing 1)
- Vps4b (vacuolar protein sorting 4B)
- Snx33 (sorting nexin 33)
- Racgap1 (Rac GTPase-activating protein 1)
- Snx18 (sorting nexin 18)
- Anln (anillin, actin binding protein)
- Chmp2a (charged multivesicular body protein 2A)
- Iqgap1 (IQ motif containing GTPase activating protein 1)
- Zfyve19 (zinc finger, FYVE domain containing 19)
- Spire2 (spire type actin nucleation factor 2)
- Klhdc8b (kelch domain containing 8B)
- Mtmr4 (myotubularin related protein 4)
- Plec (plectin)
- Aurkb (aurora kinase B)
- Mtmr3 (myotubularin related protein 3)
- Chmp5 (charged multivesicular body protein 5)
